Organism: Homo sapiens
Source: DisGeNET, all sources
Class: Disease or Syndrome

Score 0.3 or more (2):
ANXA1, GCG

Score 0.1 to 0.3 (3):
- MUC5AC (mucin 5AC, oligomeric mucus/gel-forming)
- CALCA (calcitonin related polypeptide alpha)
- PTEN (phosphatase and tensin homolog)

Score below 0.1, mostly text-mined (65):
S100A8 TNF CYP2C9 IL1B CXCL8 TLR4 AQP3 CASP3 CAT CEACAM5 CEACAM3 CEACAM7 ERCC8 HBEGF EGF FGF4 FKBP1A FKBP1B FKBP2 FKBP3 FKBP4 FKBP5 GAST NR3C1 HGF
IFNG IL1A IL1RN IL6 MBS1 MUC6 PPP1R12A NKTR NOS2 ODC1 OGG1 MAPK8 PSG2 PTGS2 PTPN11 SPP1 TGFA TLR1 VASP ARID1A IL32 POSTN FKBP9 PPIL2 POLR1H
HSD17B7 PPIL1 FKBP7 PPIL3 TLR9 SMOX IL26 FKBP10 DHRS11 PPIL4 MIB2 PPIL6 HSD17B13 MIR210 MIR421

Disease: Stomach Diseases
UMLS: C0038354
